# Hepatocellular carcinoma (part 2 of 2)

Organism: Homo sapiens
Source: miEAA, KEGG mature

microRNAs, continued:
hsa-miR-4722-5p, hsa-miR-4723-3p, hsa-miR-4723-5p, hsa-miR-4724-5p, hsa-miR-4725-3p, hsa-miR-4725-5p, hsa-miR-4726-3p, hsa-miR-4727-5p, hsa-miR-4728-3p, hsa-miR-4728-5p, hsa-miR-4731-3p, hsa-miR-4731-5p, hsa-miR-4732-3p, hsa-miR-4732-5p, hsa-miR-4733-3p, hsa-miR-4733-5p, hsa-miR-4734, hsa-miR-4735-3p, hsa-miR-4735-5p, hsa-miR-4736, hsa-miR-4738-3p, hsa-miR-4739, hsa-miR-4741, hsa-miR-4742-3p, hsa-miR-4743-3p,
hsa-miR-4746-3p, hsa-miR-4747-5p, hsa-miR-4748, hsa-miR-4749-3p, hsa-miR-4749-5p, hsa-miR-4750-3p, hsa-miR-4753-3p, hsa-miR-4753-5p, hsa-miR-4755-3p, hsa-miR-4755-5p, hsa-miR-4756-3p, hsa-miR-4756-5p, hsa-miR-4757-3p, hsa-miR-4757-5p, hsa-miR-4758-3p, hsa-miR-4759, hsa-miR-4760-5p, hsa-miR-4761-3p, hsa-miR-4761-5p, hsa-miR-4762-3p, hsa-miR-4762-5p, hsa-miR-4763-3p, hsa-miR-4764-3p, hsa-miR-4764-5p, hsa-miR-4765,
hsa-miR-4768-3p, hsa-miR-4768-5p, hsa-miR-4769-3p, hsa-miR-4769-5p, hsa-miR-4770, hsa-miR-4772-3p, hsa-miR-4773, hsa-miR-4774-3p, hsa-miR-4774-5p, hsa-miR-4776-3p, hsa-miR-4776-5p, hsa-miR-4777-3p, hsa-miR-4778-3p, hsa-miR-4778-5p, hsa-miR-4779, hsa-miR-4781-3p, hsa-miR-4782-5p, hsa-miR-4783-5p, hsa-miR-4784, hsa-miR-4786-5p, hsa-miR-4789-3p, hsa-miR-4789-5p, hsa-miR-4790-3p, hsa-miR-4791, hsa-miR-4793-3p,
hsa-miR-4793-5p, hsa-miR-4795-3p, hsa-miR-4795-5p, hsa-miR-4796-3p, hsa-miR-4797-5p, hsa-miR-4799-3p, hsa-miR-4799-5p, hsa-miR-4800-5p, hsa-miR-4801, hsa-miR-4802-3p, hsa-miR-4803, hsa-miR-4804-3p, hsa-miR-4804-5p, hsa-miR-483-3p, hsa-miR-483-5p, hsa-miR-484, hsa-miR-485-3p, hsa-miR-485-5p, hsa-miR-486-3p, hsa-miR-486-5p, hsa-miR-487a-3p, hsa-miR-487a-5p, hsa-miR-487b-3p, hsa-miR-487b-5p, hsa-miR-488-3p,
hsa-miR-488-5p, hsa-miR-490-3p, hsa-miR-490-5p, hsa-miR-491-3p, hsa-miR-491-5p, hsa-miR-492, hsa-miR-493-3p, hsa-miR-493-5p, hsa-miR-494-3p, hsa-miR-494-5p, hsa-miR-495-3p, hsa-miR-495-5p, hsa-miR-496, hsa-miR-497-5p, hsa-miR-498-5p, hsa-miR-4999-5p, hsa-miR-499a-3p, hsa-miR-499a-5p, hsa-miR-499b-3p, hsa-miR-5000-3p, hsa-miR-5000-5p, hsa-miR-5001-3p, hsa-miR-5001-5p, hsa-miR-5002-3p, hsa-miR-5003-3p,
hsa-miR-5003-5p, hsa-miR-5004-3p, hsa-miR-5006-3p, hsa-miR-5006-5p, hsa-miR-5007-5p, hsa-miR-5008-5p, hsa-miR-5009-3p, hsa-miR-5009-5p, hsa-miR-500a-3p, hsa-miR-500a-5p, hsa-miR-500b-3p, hsa-miR-500b-5p, hsa-miR-501-3p, hsa-miR-501-5p, hsa-miR-5010-3p, hsa-miR-5010-5p, hsa-miR-5011-5p, hsa-miR-502-3p, hsa-miR-502-5p, hsa-miR-503-3p, hsa-miR-503-5p, hsa-miR-504-3p, hsa-miR-504-5p, hsa-miR-505-3p, hsa-miR-505-5p,
hsa-miR-506-3p, hsa-miR-506-5p, hsa-miR-507, hsa-miR-5087, hsa-miR-5088-3p, hsa-miR-5089-3p, hsa-miR-5089-5p, hsa-miR-509-3-5p, hsa-miR-509-5p, hsa-miR-5090, hsa-miR-5091, hsa-miR-5092, hsa-miR-5093, hsa-miR-5094, hsa-miR-510-3p, hsa-miR-511-3p, hsa-miR-512-5p, hsa-miR-513a-3p, hsa-miR-513a-5p, hsa-miR-513b-3p, hsa-miR-513b-5p, hsa-miR-513c-3p, hsa-miR-513c-5p, hsa-miR-514a-3p, hsa-miR-514a-5p,
hsa-miR-514b-3p, hsa-miR-514b-5p, hsa-miR-515-3p, hsa-miR-515-5p, hsa-miR-516a-3p, hsa-miR-516a-5p, hsa-miR-516b-3p, hsa-miR-516b-5p, hsa-miR-517-5p, hsa-miR-5186, hsa-miR-5187-3p, hsa-miR-5189-3p, hsa-miR-5189-5p, hsa-miR-518a-5p, hsa-miR-518c-3p, hsa-miR-518c-5p, hsa-miR-518d-5p, hsa-miR-518e-5p, hsa-miR-518f-5p, hsa-miR-5190, hsa-miR-5191, hsa-miR-5193, hsa-miR-5194, hsa-miR-5195-3p, hsa-miR-5196-3p,
hsa-miR-5196-5p, hsa-miR-5197-3p, hsa-miR-5197-5p, hsa-miR-519a-3p, hsa-miR-519a-5p, hsa-miR-519b-3p, hsa-miR-519b-5p, hsa-miR-519c-3p, hsa-miR-519c-5p, hsa-miR-519d-3p, hsa-miR-519e-3p, hsa-miR-519e-5p, hsa-miR-520a-3p, hsa-miR-520a-5p, hsa-miR-520b-3p, hsa-miR-520c-3p, hsa-miR-520c-5p, hsa-miR-520d-3p, hsa-miR-520d-5p, hsa-miR-520e-3p, hsa-miR-520f-5p, hsa-miR-520g-3p, hsa-miR-520g-5p, hsa-miR-520h, hsa-miR-522-3p,
hsa-miR-522-5p, hsa-miR-523-5p, hsa-miR-524-3p, hsa-miR-524-5p, hsa-miR-525-3p, hsa-miR-525-5p, hsa-miR-526a-5p, hsa-miR-526b-3p, hsa-miR-526b-5p, hsa-miR-527, hsa-miR-532-3p, hsa-miR-532-5p, hsa-miR-539-3p, hsa-miR-539-5p, hsa-miR-541-3p, hsa-miR-541-5p, hsa-miR-542-3p, hsa-miR-542-5p, hsa-miR-543, hsa-miR-544a, hsa-miR-544b, hsa-miR-545-3p, hsa-miR-545-5p, hsa-miR-548a-5p, hsa-miR-548aa,
hsa-miR-548ab, hsa-miR-548ac, hsa-miR-548ad-5p, hsa-miR-548ae-3p, hsa-miR-548ae-5p, hsa-miR-548ah-3p, hsa-miR-548ah-5p, hsa-miR-548aj-3p, hsa-miR-548aj-5p, hsa-miR-548ak, hsa-miR-548am-3p, hsa-miR-548am-5p, hsa-miR-548an, hsa-miR-548ap-3p, hsa-miR-548ap-5p, hsa-miR-548aq-3p, hsa-miR-548aq-5p, hsa-miR-548ar-5p, hsa-miR-548as-3p, hsa-miR-548as-5p, hsa-miR-548at-5p, hsa-miR-548au-3p, hsa-miR-548au-5p, hsa-miR-548av-3p, hsa-miR-548av-5p,
hsa-miR-548aw, hsa-miR-548ay-5p, hsa-miR-548az-5p, hsa-miR-548b-3p, hsa-miR-548b-5p, hsa-miR-548bb-3p, hsa-miR-548bb-5p, hsa-miR-548c-3p, hsa-miR-548c-5p, hsa-miR-548d-3p, hsa-miR-548d-5p, hsa-miR-548e-3p, hsa-miR-548e-5p, hsa-miR-548f-5p, hsa-miR-548g-3p, hsa-miR-548g-5p, hsa-miR-548h-3p, hsa-miR-548h-5p, hsa-miR-548i, hsa-miR-548j-3p, hsa-miR-548j-5p, hsa-miR-548k, hsa-miR-548l, hsa-miR-548m, hsa-miR-548n,
hsa-miR-548o-3p, hsa-miR-548o-5p, hsa-miR-548q, hsa-miR-548t-3p, hsa-miR-548t-5p, hsa-miR-548u, hsa-miR-548v, hsa-miR-548w, hsa-miR-548x-3p, hsa-miR-548x-5p, hsa-miR-548y, hsa-miR-548z, hsa-miR-550a-3-5p, hsa-miR-550a-3p, hsa-miR-550a-5p, hsa-miR-550b-2-5p, hsa-miR-551b-5p, hsa-miR-552-3p, hsa-miR-552-5p, hsa-miR-556-5p, hsa-miR-557, hsa-miR-5571-3p, hsa-miR-5571-5p, hsa-miR-5572, hsa-miR-5579-3p,
hsa-miR-558, hsa-miR-5580-3p, hsa-miR-5581-5p, hsa-miR-5582-3p, hsa-miR-5582-5p, hsa-miR-5583-3p, hsa-miR-5583-5p, hsa-miR-5584-3p, hsa-miR-5584-5p, hsa-miR-5585-3p, hsa-miR-5586-3p, hsa-miR-5587-3p, hsa-miR-5587-5p, hsa-miR-5588-3p, hsa-miR-5588-5p, hsa-miR-5589-3p, hsa-miR-5589-5p, hsa-miR-559, hsa-miR-5590-3p, hsa-miR-5590-5p, hsa-miR-5591-3p, hsa-miR-5591-5p, hsa-miR-561-3p, hsa-miR-561-5p, hsa-miR-562,
hsa-miR-563, hsa-miR-564, hsa-miR-567, hsa-miR-5680, hsa-miR-5681a, hsa-miR-5681b, hsa-miR-5682, hsa-miR-5683, hsa-miR-5684, hsa-miR-5685, hsa-miR-5688, hsa-miR-569, hsa-miR-5691, hsa-miR-5692a, hsa-miR-5692b, hsa-miR-5692c, hsa-miR-5693, hsa-miR-5696, hsa-miR-5697, hsa-miR-5698, hsa-miR-5699-5p, hsa-miR-570-3p, hsa-miR-5700, hsa-miR-5701, hsa-miR-5702,
hsa-miR-5703, hsa-miR-5706, hsa-miR-572, hsa-miR-573, hsa-miR-5739, hsa-miR-574-3p, hsa-miR-574-5p, hsa-miR-575, hsa-miR-576-3p, hsa-miR-576-5p, hsa-miR-577, hsa-miR-578, hsa-miR-5787, hsa-miR-579-3p, hsa-miR-580-3p, hsa-miR-580-5p, hsa-miR-581, hsa-miR-582-3p, hsa-miR-582-5p, hsa-miR-583, hsa-miR-584-5p, hsa-miR-585-3p, hsa-miR-585-5p, hsa-miR-586, hsa-miR-587,
hsa-miR-588, hsa-miR-589-3p, hsa-miR-590-3p, hsa-miR-590-5p, hsa-miR-591, hsa-miR-592, hsa-miR-593-3p, hsa-miR-593-5p, hsa-miR-595, hsa-miR-597-3p, hsa-miR-597-5p, hsa-miR-599, hsa-miR-600, hsa-miR-602, hsa-miR-603, hsa-miR-605-3p, hsa-miR-605-5p, hsa-miR-606, hsa-miR-607, hsa-miR-6071, hsa-miR-6072, hsa-miR-6073, hsa-miR-6074, hsa-miR-6077, hsa-miR-6078,
hsa-miR-608, hsa-miR-6081, hsa-miR-6083, hsa-miR-6084, hsa-miR-6085, hsa-miR-6086, hsa-miR-6088, hsa-miR-6089, hsa-miR-609, hsa-miR-6090, hsa-miR-610, hsa-miR-612, hsa-miR-6124, hsa-miR-6127, hsa-miR-6129, hsa-miR-613, hsa-miR-6130, hsa-miR-6132, hsa-miR-6133, hsa-miR-6134, hsa-miR-615-3p, hsa-miR-615-5p, hsa-miR-616-3p, hsa-miR-616-5p, hsa-miR-6165,
hsa-miR-618, hsa-miR-619-3p, hsa-miR-619-5p, hsa-miR-621, hsa-miR-622, hsa-miR-623, hsa-miR-624-3p, hsa-miR-624-5p, hsa-miR-625-3p, hsa-miR-625-5p, hsa-miR-626, hsa-miR-627-3p, hsa-miR-628-3p, hsa-miR-628-5p, hsa-miR-629-3p, hsa-miR-630, hsa-miR-631, hsa-miR-633, hsa-miR-635, hsa-miR-637, hsa-miR-638, hsa-miR-639, hsa-miR-640, hsa-miR-641, hsa-miR-642a-3p,
hsa-miR-642a-5p, hsa-miR-642b-3p, hsa-miR-642b-5p, hsa-miR-643, hsa-miR-644a, hsa-miR-645, hsa-miR-646, hsa-miR-647, hsa-miR-6499-3p, hsa-miR-650, hsa-miR-6500-3p, hsa-miR-6500-5p, hsa-miR-6501-3p, hsa-miR-6501-5p, hsa-miR-6502-3p, hsa-miR-6503-3p, hsa-miR-6503-5p, hsa-miR-6506-5p, hsa-miR-6507-3p, hsa-miR-6507-5p, hsa-miR-6508-3p, hsa-miR-651-3p, hsa-miR-651-5p, hsa-miR-6510-3p, hsa-miR-6511a-5p,
hsa-miR-6511b-5p, hsa-miR-6512-3p, hsa-miR-6512-5p, hsa-miR-6513-3p, hsa-miR-6513-5p, hsa-miR-6514-3p, hsa-miR-6515-3p, hsa-miR-6516-3p, hsa-miR-6516-5p, hsa-miR-652-3p, hsa-miR-652-5p, hsa-miR-653-3p, hsa-miR-654-3p, hsa-miR-654-5p, hsa-miR-655-3p, hsa-miR-655-5p, hsa-miR-656-3p, hsa-miR-657, hsa-miR-658, hsa-miR-659-5p, hsa-miR-660-3p, hsa-miR-660-5p, hsa-miR-663a, hsa-miR-663b, hsa-miR-664a-3p,
hsa-miR-664b-3p, hsa-miR-665, hsa-miR-668-3p, hsa-miR-670-3p, hsa-miR-671-5p, hsa-miR-6715a-3p, hsa-miR-6715b-3p, hsa-miR-6716-3p, hsa-miR-6716-5p, hsa-miR-6717-5p, hsa-miR-6718-5p, hsa-miR-6720-5p, hsa-miR-6721-5p, hsa-miR-6722-3p, hsa-miR-6726-3p, hsa-miR-6726-5p, hsa-miR-6727-3p, hsa-miR-6727-5p, hsa-miR-6728-3p, hsa-miR-6728-5p, hsa-miR-6730-5p, hsa-miR-6731-3p, hsa-miR-6731-5p, hsa-miR-6732-3p, hsa-miR-6732-5p,
hsa-miR-6733-5p, hsa-miR-6734-3p, hsa-miR-6734-5p, hsa-miR-6735-3p, hsa-miR-6735-5p, hsa-miR-6736-3p, hsa-miR-6736-5p, hsa-miR-6737-5p, hsa-miR-6738-3p, hsa-miR-6738-5p, hsa-miR-6739-5p, hsa-miR-6740-3p, hsa-miR-6740-5p, hsa-miR-6741-3p, hsa-miR-6742-3p, hsa-miR-6742-5p, hsa-miR-6743-5p, hsa-miR-6744-3p, hsa-miR-6745, hsa-miR-6746-5p, hsa-miR-6747-3p, hsa-miR-6747-5p, hsa-miR-6748-3p, hsa-miR-6749-3p, hsa-miR-6749-5p,
hsa-miR-675-3p, hsa-miR-675-5p, hsa-miR-6750-5p, hsa-miR-6751-5p, hsa-miR-6752-3p, hsa-miR-6752-5p, hsa-miR-6753-3p, hsa-miR-6753-5p, hsa-miR-6754-3p, hsa-miR-6755-5p, hsa-miR-6756-3p, hsa-miR-6756-5p, hsa-miR-6757-3p, hsa-miR-6757-5p, hsa-miR-6758-3p, hsa-miR-6758-5p, hsa-miR-6759-5p, hsa-miR-676-5p, hsa-miR-6760-3p, hsa-miR-6760-5p, hsa-miR-6761-5p, hsa-miR-6762-3p, hsa-miR-6763-3p, hsa-miR-6763-5p, hsa-miR-6764-3p,
hsa-miR-6764-5p, hsa-miR-6765-3p, hsa-miR-6765-5p, hsa-miR-6766-5p, hsa-miR-6768-3p, hsa-miR-6768-5p, hsa-miR-6769b-3p, hsa-miR-6770-3p, hsa-miR-6770-5p, hsa-miR-6771-5p, hsa-miR-6772-5p, hsa-miR-6773-3p, hsa-miR-6774-5p, hsa-miR-6775-3p, hsa-miR-6775-5p, hsa-miR-6776-3p, hsa-miR-6777-3p, hsa-miR-6777-5p, hsa-miR-6778-3p, hsa-miR-6778-5p, hsa-miR-6779-5p, hsa-miR-6780a-3p, hsa-miR-6780a-5p, hsa-miR-6780b-5p, hsa-miR-6781-3p,
hsa-miR-6782-3p, hsa-miR-6783-3p, hsa-miR-6783-5p, hsa-miR-6784-3p, hsa-miR-6785-3p, hsa-miR-6785-5p, hsa-miR-6786-3p, hsa-miR-6786-5p, hsa-miR-6787-3p, hsa-miR-6787-5p, hsa-miR-6788-5p, hsa-miR-6789-3p, hsa-miR-6789-5p, hsa-miR-6790-3p, hsa-miR-6790-5p, hsa-miR-6791-3p, hsa-miR-6791-5p, hsa-miR-6792-3p, hsa-miR-6793-3p, hsa-miR-6794-3p, hsa-miR-6794-5p, hsa-miR-6795-3p, hsa-miR-6795-5p, hsa-miR-6796-3p, hsa-miR-6796-5p,
hsa-miR-6797-5p, hsa-miR-6798-5p, hsa-miR-6799-5p, hsa-miR-6801-5p, hsa-miR-6802-3p, hsa-miR-6802-5p, hsa-miR-6803-3p, hsa-miR-6803-5p, hsa-miR-6804-3p, hsa-miR-6804-5p, hsa-miR-6805-3p, hsa-miR-6805-5p, hsa-miR-6806-3p, hsa-miR-6806-5p, hsa-miR-6807-3p, hsa-miR-6807-5p, hsa-miR-6808-3p, hsa-miR-6808-5p, hsa-miR-6809-3p, hsa-miR-6810-5p, hsa-miR-6811-3p, hsa-miR-6811-5p, hsa-miR-6812-5p, hsa-miR-6813-5p, hsa-miR-6814-3p,
hsa-miR-6814-5p, hsa-miR-6815-5p, hsa-miR-6816-5p, hsa-miR-6817-3p, hsa-miR-6817-5p, hsa-miR-6818-5p, hsa-miR-6819-3p, hsa-miR-6819-5p, hsa-miR-6821-3p, hsa-miR-6821-5p, hsa-miR-6822-5p, hsa-miR-6823-5p, hsa-miR-6824-3p, hsa-miR-6825-5p, hsa-miR-6826-3p, hsa-miR-6826-5p, hsa-miR-6827-5p, hsa-miR-6828-3p, hsa-miR-6828-5p, hsa-miR-6829-3p, hsa-miR-6829-5p, hsa-miR-6830-5p, hsa-miR-6831-5p, hsa-miR-6832-3p, hsa-miR-6832-5p,
hsa-miR-6833-3p, hsa-miR-6833-5p, hsa-miR-6834-5p, hsa-miR-6835-3p, hsa-miR-6835-5p, hsa-miR-6836-3p, hsa-miR-6836-5p, hsa-miR-6837-5p, hsa-miR-6838-3p, hsa-miR-6838-5p, hsa-miR-6839-5p, hsa-miR-6840-3p, hsa-miR-6841-3p, hsa-miR-6841-5p, hsa-miR-6842-3p, hsa-miR-6842-5p, hsa-miR-6843-3p, hsa-miR-6844, hsa-miR-6845-3p, hsa-miR-6846-3p, hsa-miR-6846-5p, hsa-miR-6847-3p, hsa-miR-6847-5p, hsa-miR-6848-3p, hsa-miR-6848-5p,
hsa-miR-6849-3p, hsa-miR-6849-5p, hsa-miR-6851-5p, hsa-miR-6852-3p, hsa-miR-6852-5p, hsa-miR-6853-3p, hsa-miR-6853-5p, hsa-miR-6854-5p, hsa-miR-6855-5p, hsa-miR-6856-5p, hsa-miR-6857-5p, hsa-miR-6858-3p, hsa-miR-6858-5p, hsa-miR-6859-3p, hsa-miR-6859-5p, hsa-miR-6860, hsa-miR-6861-3p, hsa-miR-6861-5p, hsa-miR-6862-3p, hsa-miR-6862-5p, hsa-miR-6864-3p, hsa-miR-6865-3p, hsa-miR-6865-5p, hsa-miR-6866-3p, hsa-miR-6866-5p,
hsa-miR-6867-3p, hsa-miR-6867-5p, hsa-miR-6868-3p, hsa-miR-6868-5p, hsa-miR-6869-5p, hsa-miR-6870-3p, hsa-miR-6870-5p, hsa-miR-6871-3p, hsa-miR-6871-5p, hsa-miR-6872-3p, hsa-miR-6872-5p, hsa-miR-6873-3p, hsa-miR-6873-5p, hsa-miR-6874-3p, hsa-miR-6874-5p, hsa-miR-6875-3p, hsa-miR-6875-5p, hsa-miR-6876-3p, hsa-miR-6876-5p, hsa-miR-6877-3p, hsa-miR-6878-3p, hsa-miR-6878-5p, hsa-miR-6879-5p, hsa-miR-6880-5p, hsa-miR-6881-3p,
hsa-miR-6881-5p, hsa-miR-6882-3p, hsa-miR-6882-5p, hsa-miR-6883-3p, hsa-miR-6883-5p, hsa-miR-6884-3p, hsa-miR-6884-5p, hsa-miR-6885-3p, hsa-miR-6885-5p, hsa-miR-6886-3p, hsa-miR-6886-5p, hsa-miR-6887-3p, hsa-miR-6887-5p, hsa-miR-6888-3p, hsa-miR-6888-5p, hsa-miR-6889-3p, hsa-miR-6889-5p, hsa-miR-6890-3p, hsa-miR-6890-5p, hsa-miR-6891-3p, hsa-miR-6891-5p, hsa-miR-6892-3p, hsa-miR-6893-3p, hsa-miR-6893-5p, hsa-miR-6894-5p,
hsa-miR-7-1-3p, hsa-miR-7-2-3p, hsa-miR-7-5p, hsa-miR-708-3p, hsa-miR-708-5p, hsa-miR-7106-5p, hsa-miR-7107-3p, hsa-miR-7107-5p, hsa-miR-7108-5p, hsa-miR-7109-3p, hsa-miR-7109-5p, hsa-miR-711, hsa-miR-7110-3p, hsa-miR-7110-5p, hsa-miR-7111-3p, hsa-miR-7111-5p, hsa-miR-7112-3p, hsa-miR-7113-3p, hsa-miR-7113-5p, hsa-miR-7114-3p, hsa-miR-7114-5p, hsa-miR-7150, hsa-miR-7151-3p, hsa-miR-7151-5p, hsa-miR-7152-3p,
hsa-miR-7152-5p, hsa-miR-7154-3p, hsa-miR-7154-5p, hsa-miR-7155-3p, hsa-miR-7155-5p, hsa-miR-7157-5p, hsa-miR-7158-3p, hsa-miR-7158-5p, hsa-miR-7159-5p, hsa-miR-7160-5p, hsa-miR-7161-3p, hsa-miR-7161-5p, hsa-miR-7162-3p, hsa-miR-7162-5p, hsa-miR-718, hsa-miR-744-3p, hsa-miR-744-5p, hsa-miR-7515, hsa-miR-758-5p, hsa-miR-760, hsa-miR-761, hsa-miR-762, hsa-miR-764, hsa-miR-765, hsa-miR-766-3p,
hsa-miR-766-5p, hsa-miR-767-3p, hsa-miR-767-5p, hsa-miR-769-3p, hsa-miR-769-5p, hsa-miR-770-5p, hsa-miR-7704, hsa-miR-7706, hsa-miR-7843-5p, hsa-miR-7844-5p, hsa-miR-7845-5p, hsa-miR-7847-3p, hsa-miR-7849-3p, hsa-miR-7850-5p, hsa-miR-7851-3p, hsa-miR-7852-3p, hsa-miR-7853-5p, hsa-miR-7854-3p, hsa-miR-7855-5p, hsa-miR-7856-5p, hsa-miR-7973, hsa-miR-7974, hsa-miR-7976, hsa-miR-7977, hsa-miR-7978,
hsa-miR-802, hsa-miR-8052, hsa-miR-8053, hsa-miR-8054, hsa-miR-8055, hsa-miR-8057, hsa-miR-8058, hsa-miR-8059, hsa-miR-8060, hsa-miR-8061, hsa-miR-8062, hsa-miR-8063, hsa-miR-8064, hsa-miR-8065, hsa-miR-8066, hsa-miR-8068, hsa-miR-8069, hsa-miR-8071, hsa-miR-8073, hsa-miR-8074, hsa-miR-8076, hsa-miR-8077, hsa-miR-8078, hsa-miR-8079, hsa-miR-8080,
hsa-miR-8081, hsa-miR-8082, hsa-miR-8083, hsa-miR-8084, hsa-miR-8085, hsa-miR-8485, hsa-miR-873-3p, hsa-miR-873-5p, hsa-miR-874-3p, hsa-miR-875-3p, hsa-miR-875-5p, hsa-miR-876-3p, hsa-miR-877-3p, hsa-miR-877-5p, hsa-miR-885-3p, hsa-miR-885-5p, hsa-miR-887-5p, hsa-miR-888-5p, hsa-miR-889-3p, hsa-miR-889-5p, hsa-miR-890, hsa-miR-891a-3p, hsa-miR-891b, hsa-miR-892a, hsa-miR-892b,
hsa-miR-892c-5p, hsa-miR-9-3p, hsa-miR-9-5p, hsa-miR-920, hsa-miR-922, hsa-miR-924, hsa-miR-92a-1-5p, hsa-miR-92a-2-5p, hsa-miR-92a-3p, hsa-miR-92b-3p, hsa-miR-92b-5p, hsa-miR-93-3p, hsa-miR-93-5p, hsa-miR-933, hsa-miR-934, hsa-miR-935, hsa-miR-936, hsa-miR-937-5p, hsa-miR-938, hsa-miR-939-3p, hsa-miR-939-5p, hsa-miR-940, hsa-miR-942-5p, hsa-miR-944, hsa-miR-95-3p,
hsa-miR-95-5p, hsa-miR-9500, hsa-miR-96-3p, hsa-miR-96-5p, hsa-miR-98-3p, hsa-miR-98-5p, hsa-miR-99a-3p, hsa-miR-99a-5p, hsa-miR-99b-3p, hsa-miR-99b-5p
